Factor: Nr1d1 (nuclear receptor subfamily 1, group D, member 1)
Organism: Mus musculus
Source: ChIP-Atlas target genes
Method: ChIP-seq peaks within 1 kb of the transcription start site, averaged over public experiments; at most 1,000 genes are listed

Genes ranked by mean peak score (1000):
Per2, Ciart, Fam76a, Jade1, Nr1d2, Coq10b, Txndc16, Gpr137c, Calm3, Nr1d1, Nptn, Rorc, Tef, Sde2, Dbp, Sumo2, Cdkn1a, Mrpl45, Taf1c, Cry2, Ypel5, Nup50, Gmfb, Hif1a, Eps15l1,
Napa, Khdrbs1, Sertad1, Zcwpw1, Mepce, Bmal1, Adh5, Tspan4, Fbxo30, Junb, Dusp7, Arid4a, Tbcel, Usp36, Dynlt2a2, Dynlt2a3, Dvl2, Utp11, Serf2, Nfe2, Ccar1, Hoga1, Tcte3, Ccno, E030018B13Rik,
Ermardl2, Bhlhe40, Hapstr1, Ermardl1, Xrcc1, Engase, Avpi1, Ermard, Zfp526, Pip5k1c, Ube2q1, Dnajc16, Sap18b, Sap18, Ska2, Prr11, Eef2k, Hes1, Rpp38, Klf15, Upp2, Stk35, Ntpcr, Ptp4a2, Ccdc85b,
Abcf2, Hjurp, A730008H23Rik, Ilf3, Mcoln1, Ift140, Cdk4, Ip6k1, Mknk2, Abcf1, Maz, Mknk1, Atp5f1b, Ppp1r15b, Cramp1, Lamp1, Per1, Tmem11, Osbpl2, Coq8a, Katnb1, Wee1, Yif1b, Inmt, Casc3,
Cnn3, Herpud1, Dmac2, Tepsin, Ndufaf8, Slc41a1, Gpn3, Fam216a, Dedd2, Nucleolin, Arrdc4, G6pc3, Chlsn, Sp2, Dgat2, Bahcc1, Mpc1, Eif4a1, Ndufa6, Vps26c, Cbs, Dnm2, Ralb, Pip4p1, Pbld2,
Hnrnph3, Ercc6, Cdk13, Smim14, Gtf2f1, Kdm4b, Slc27a2, Dyrk1a, Utp15, Ankra2, Plag1, Zfp689, Marveld1, Atxn3, Rnf13, Usp2, Trim45, Rnase10, Atl3, Ddx39a, Por, Slc25a39, Cfh, Top2a, Fggy,
Echs1, Cuta, Dnajb5, Thumpd2, Cdc25c, Ccdc171, AW549877, Pnpla7, Mrpl41, Oplah, Dolpp1, Ppp1r3c, Gid4, Rnf145, Rrp9, Parp3, Zfp292, Mapk6, Arrb2, Rab40c, Lcorl, Ttc39b, Gnpnat1, Entpd4b, Entpd4,
Camta1, Dpf2, Hinfp, Lamtor4, Ldlrad3, Hlf, Naga, Sox12, Per3, Hnrnpc, Cpeb2, Gstt2, Wwp1, Sharpin, Maf1, Ikbip, Apaf1, Kifc5b, Albfm1, Zswim4, Pla2g6, Ddx50, Amdhd2, Klf16, Fcna,
Supv3l1, Lss, Luc7l2, Taok1, Pcx, Hspa9, Cnot1, Kifc1, Nopchap1, Ankrd12, Rnf43, Mrpl48, Smim8, Dyrk1b, Cdca8, Airim, Qtrt2, Ccdc191, Shmt1, Usp28, Cnnm2, Esrra, Adcy10, Tatdn2, Uqcc6,
Pdcd11, Atp5mk, Cnot3, Slc6a6, Gpd1l, Spcs3, Bhlhe41, Urad, Tubb2a, Arsa, Asf1b, Hsd11b1, H13, Paip2b, Golga5, Eif4g1, Myh14, Ube2c, Rfx1, Zbtb10, Sorbs3, Ubap2l, Ltap1, Lrrc8a, Tbccd1,
Dnajb11, Smim10l1, Tmem222, Aacs, Rdh9, Gga2, Glrx5, Pfkfb3, Dazap1, Hdac11, Ifrd2, Eprs1, Lonp1, Catsperd, Sec24a, Peak1, Hmg20a, Ilf2, Map2k7, Derl3, Tchhl1, Slc60a2a, Pnrc1, Tmem256, Nlgn2,
Slc35a4, Hdgf, Apbb3, Meig1, Zfp706, Cutc, Cox15, Irs2, Arpc2, Cetn3, Dcun1d4, Hsph1, Txnip, Akr1d1, Nolc1, Dnajb9, Rab3gap2, Ap3m2, Lmbr1l, Ect2, Slc20a1, Phf1, Alg6, Dbi, 3110009E18Rik,
Tomm20, Rab5b, Mapk8, Etnk2, Cdv3, Spring1, Rnft2, H2ac19, H2ac18, Leng9, Mtrex, Dhx29, Aven, Narf, Qki, Pgm2l1, Mvk, Mmab, Usp22, Zdhhc5, Odad4, Pdcd4, Pin1, Ppp2r5a, Gatd3a,
Canx, Mocs2, Sertad2, Senp3, Neu2, Susd6, Rnf130, Cisd3, Taf8, Mthfd1l, Selenos, Flad1, Sh3pxd2a, Sil1, Xpot, Ankrd54, Flywch1, Pipox, G3bp1, Khsrp, Sf3b1, Lrrc63, Lcp1, Rsad1, Adamts17,
Fnip2, Ndufaf4, Zfp654, Cggbp1, Prkaca, Tmc1, Tdrd3, Tom1, Ngef, Cep85, Rragc, Ttbk2, 1810055G02Rik, Ttc32, Spast, Clcn7, Anks3, Dnaaf8, Ubtf, Pdxk, Fkbp4, Srm, Hook1, Pdk2, Dynll1,
Armc1, Fam50a, Pms2, Pla2g12a, Aimp2, Bod1l, L3hypdh, Jkamp, Slc35a5, Atg3, Cnot8, Eif2ak3, Dusp3, Slc5a6, Atraid, Nampt, P4hb, Tmem94, Hsp90b1, Tjp3, Mphosph9, Mtrfr, Cry1, Adissp, Pgp,
Leng8, Calu, Pfkl, Uchl5, Ro60, Ap3d1, Rbm4b, Zbtb14, Ttc41, Fnbp4, Reep3, Rabgap1l, Asxl2, Kdm2a, Prdm4, Pnpo, Asmt, Ptpa, Crat, Ogfod1, Nudt21, Snrnp25, Scamp3, Ntsr2, Hbp1,
Ino80, Setd4, Anp32e, Atp7b, Alg11, Colgalt1, Eri3, Idh1, Cfb, Rassf1, Tor1aip2, Zfp36l2, Bkgd, Zbtb22, C1rl, Macrod1, Repin1, Hsf1, Bop1, Anxa7, Rrbp1, Atp6v1h, Diaph1, Ubald1, Rassf6,
Plcg1, Ube2t, Lrp1, Tex14, Bmf, Cks2, Mxd4, Fcgrt, Ube3c, Vezt, Fgd6, Tbc1d15, Hnrnpr, Atf7, Nup210, Zfp574, Ecsit, Zfp961, Cyth1, C3, Usp1, Ugt1a1, Tmem171, Amz2, Wars2,
Mthfr, Clcn6, Hnrnpa1, Cbx5, Qdpr, Atf3, Pikfyve, Slc33a1, Prkce, Pim3, Pdp2, Nrdc, Gale, Etv5, Rbm27, Rhebl1, Recql, Golt1b, Ankrd37, Spryd3, Mia2, Pdk1, Zfp141, Lrig1, Cdk7,
Opa3, Fech, Tmem250, Pabpn1, U2surp, Baz1b, Rad51c, Mphosph8, Srpk2, Rpl22, Ddx41, Kdm5c, Cfap20, Prkar1b, H3f3b, Dnaaf5, Drosha, Cdk5rap3, 6030458C11Rik, Cabin1, Thop1, Tmem175, Gak, Mvd, Tcerg1,
Jpt2, Kyat3, Ticrr, Rps6ka5, Poc5, Xndc1, Rnf121, Klhdc10, BC003965, Evi5l, Dusp12, Tfcp2, Sardh, Cecr2, Tcta, Rhoa, Mtor, Stard4, Ralgapa2, Rps11, Cpn1, Os9, Ifrd1, Ppwd1, Cenpk,
Nat10, Actr3, Lima1, Asph, Kctd9, Cdca2, Dctpp1, Polr2h, Sarnp, Ormdl2, Lsm1, Bag4, Larp1, Acnat2, Matr3, Sephs2, Fdft1, Sesn1, Plin5, Cep57l1, Alpk1, Vkorc1, Osbp, Hspa5, Ddit3,
Slc25a32, Dcaf13, Nfrkb, Ttpa, Atg14, Maea, Rcbtb1, Slc30a1, Ndel1, Zbtb8os, Rbbp4, Tle6, Pten, Cic, Ddt, Ces1e, Klf10, Smarca4, Nme1, Tnrc6b, Cth, Gas2, Fancf, Plcxd2, Abhd14a,
Ctsf, Tmcc3, Pcca, Mis12, Derl2, Abca8b, Rfwd3, Alkbh7, Nf2, Crebrf, Snx32, Nfatc2ip, Mmut, Cenpq, Fbxl3, Kansl2, Slc38a9, Ngdn, Dapk2, Traf2, Dnpep, Bsdc1, Pradc1, Cct7, Fam20b,
Sult2a8, Iars1, Cbx8, Abhd2, Pard6b, Odf2, Gon4l, Ube2f, Spsb1, Sdad1, Cdc23, Hmgcs1, Exoc6, Selenbp1, Zbtb9, Fzr1, Nr0b2, Cbl, Cfap36, Qtgal, Rab6a, Smarcb1, Tmem97, Matcap1, Uvrag,
Atosa, Med6, Sdf2l1, Calr, Marchf8, Spdye4b, Rbak, Nudcd2, Hmmr, Tmem218, Supt4a, Dars1, Tom1l2, Drc3, Gstm7, Lrch4, Znrf2, Insig1, Bax, Gm12258, Tctn2, Ttc7, Elmo2, Ccdc107, Pitrm1,
C9orf72, Mfsd1, Tmed2, Eif5, Trappc9, Mbd3, Mars2, Utp25, E2f3, Pemt, Vps33a, Ubxn6, Hdgfl2, Cops7a, Tnrc6c, Cluh, Zfhx2, Isoc2a, Klhl25, Abhd14b, Tmbim6, Hgs, Arl16, Garin5a, Emc10,
Mnt, Epn1, Mxd1, Rnf5, H4c3, Ptp4a1, Ccdc61, Zbed4, Foxo3, Parp2, Ptbp1, Vdac1, Gatad2b, Fam204a, Senp5, Pdia3, Catsper2, Leo1, Insig2, Proser1, Nhlrc3, Faf1, Lca5, Gls, Nfx1,
Creld2, Alg12, Kat6b, Ankhd1, Zswim3, Acot8, Eif5a2, Zfyve21, Xrcc3, Dram2, Cept1, Rpl14, Tdrkh, Angptl8, Htra2, Ssbp3, Ap5z1, Dhx33, Trib1, Naaa, Parp1, Zdhhc16, Exosc1, Epop, Mtmr4,
Aldoc, Uspl1, Nudt2, Kif24, Cgrrf1, Gpatch8, Ruvbl2, Gys1, Tmem131l, Ap2a1, Ldha, Tfb2m, Cnst, Stk11, Cipc, Plec, Cdk20, Hilpda, Chac1, Hebp1, Lsm4, Gcat, Slc39a3, Cables2, Cstf1,
Aurka, Zkscan6, Arsg, Sap130, Nars2, Rsbn1, Oga, Osbpl5, Isoc2b, Ubxn4, Clcn2, Smad1, Slc46a3, Polr3gl, F3, Zfp513, Faap24, Slc66a2, Slc10a3, Gm44504, Ppat, Paics, Wdr4, Zfand4, Yaf2,
Arhgap12, Naa35, Tubb4b, Eef1a1, Ap1ar, Rab5a, C2cd5, Utp3, Plekha1, Rnmt, Mims1, Tfrc, Ubald2, Iffo1, Tfdp1, Psmd4, Hs6st1, Stil, Cenpf, Irak1bp1, Fbxo5, Serpine1, Mns1, Inca1, Ubxn2a,
Ahctf1, Fbh1, Ankrd16, Uba6, Stip1, Pim2, Ttll5, Slc4a2, Erg28, Usp5, Tedc1, Tprg1l, Tada1, Wbp2, Rab8a, Ggct, Yars1, S100pbp, Rmnd5a, Wbp1, Cnpy3, Cep131, Cobll1, Acaa2, Psmc4,
Zfp691, Tomm40, Retreg1, 2410002F23Rik, Zcchc17, Snrnp40, Kpna2, Txnl4b, Dhx38, Scai, Hnrnpf, Chrnb1, Mllt1, Acsl1, H2bc4, H2ac6, Hes6, Klf11, Tomt, Lamtor1, Cdca3, Uroc1, Zbtb43, Pycr1, Cox18,
0610030E20Rik, Msmo1, Ddb1, Cox20, Hagh, Fahd1, Rmnd1, Dcph1, Etfrf1, Dnai7, Ptcd1, Cpsf4, Kmt2c, Noct, Mtfr2, Dlat, Slc35f5, Got1, Mob1b, Rwdd1, Spout1, Arfgap2, Spsb3, Nubp2, Trappc1,
Cntrob, Slc25a42, Rpn2, Mroh8, Abcc2, Sp1, Polg, Ccne2, Ctsd, Arhgap19, Hmgn2, Chchd2l2, Psmb3, Atp5f1e, Rbm14, Gm21992, Hnrnpab, Setd3, Ccnk, Lcmt2, Mapda, Adpgk, Zfp623, Smg9, Zmynd12,
Ppcs, Rnf26, Kif1c, Hmgb1, Pabpc4, Bsg, Pgd, Mccc2, Tmx2, Med19, Ptpn4, Akap10, Zc3h8, Pdhb, Ttc7b, Sel1l, Mat2b, Snupn, Lztfl1, Gatd1, Polr2e, Pdia4, Tars1, Slc26a2, Ankrd39,
Gnaz, Snrpa, BC024978, Crtc1, Stt3a, Bmp2k, Fitm2, Hltf, Rnf123, Mst1, Map1lc3b, BC049762, Tymp, Abca5, Ybx1, Ikzf5, Acadsb, Ehd1, Dcaf7, Aktip, Ubn1, Glyr1, Ppp1r3b, Gskip, Atg2b,
Wdr62, Orm2, Cep41, F10, Slc68a2, Cdr2, Ptprd, Aph1c, Jpt1, Mrpl30, Mitd1, Rlf, Knstrn, Kxd1, Ube3d, Slc38a4, Vapa, Manf, Igf2, Ankrd40, Zdhhc12, Thap1, Cep68, Fam185a, Ccdc146
